GO term: demethylation
Species: Macaca mulatta
Database: Gene Ontology annotations
Description: The process of removing one or more methyl groups from a molecule.
Identifier: GO:0070988
Parent terms: is a metabolic process
Child terms with annotated genes: oxidative demethylation (7)
Aspect: biological process
Evidence codes: IEA electronic annotation

Genes annotated directly: involved in, IEA (5):
ALKBH4, HR, KDM3A, KDM3B, MMACHC

Further genes annotated to more specific terms (7):
- ALKBH7 (alkB homolog 7)
- ALKBH1 (alkB homolog 1, histone H2A dioxygenase)
- JMJD6 (jumonji domain containing 6, arginine demethylase and lysine hydroxylase)
- CYP1A2 (cytochrome P450 family 1 subfamily A member 2)
- CYP3A4 (cytochrome P450 3A64)
- CYP2C18 (cytochrome P450 family 2 subfamily C member 18)
- CYP3A43 (cytochrome P450 family 3 subfamily A member 43)
